Relations of Homo sapiens CDK2 in MSigDB transcription factor motif sets, through Pathway Commons

CDK2 has its expression controlled by FOXO4; HAND1; HNF1A; MAX; MYB; MYC; NHLH1; NR1H4; POU2F1; REPIN1; SOX9; SP1; SREBF1; TCF3; TEAD1.